mitotic cytokinesis, division site positioning
Candida albicans SC5314, Gene Ontology annotations

The process in which a contractile ring is positioned in a specific location during the mitotic cell cycle. This process is critical for both for both symmetric and asymmetric cell divisions.

Identifier: GO:1902408
Synonyms: mitotic cytokinesis, site selection
Parent terms: is a cytokinesis, division site positioning; is a mitotic cytokinetic process
Aspect: biological process
Evidence codes: IEA electronic annotation

Genes annotated directly (2):
- KIN2 (serine/threonine protein kinase): acts upstream of or within, IEA
- TUB4 (gamma-tubulin): acts upstream of or within, IEA
